Organism: Drosophila melanogaster
Source: FlyEnrichr library GO Biological Process GeneRIF
Set type: genes linked to the term through PubMed papers that mention both

Genes (15):
- Arf1 (ADP ribosylation factor 1)
- asrij (asrij)
- bam (bag of marbles)
- heix (heixuedian)
- His2Av (Histone H2A variant)
- hop (hopscotch)
- N (Notch)
- p38b (p38b MAP kinase)
- pan (pangolin)
- Pvr (PDGF- and VEGF-receptor related)
- Rbf (Retinoblastoma-family protein)
- sd (scalloped)
- Tcs3 (Threonyl-carbamoyl synthesis 3)
- Tig (Tiggrin)
- yki (yorkie)

Set: lymph gland development (GO:0048542)
